Organism: Homo sapiens
Source: Enrichr library Rare Diseases AutoRIF Gene Lists
Set type: genes associated with a disease
Resource: https://amp.pharm.mssm.edu/geneshot/

Genes (72):
MED12 ZDHHC9 CDKL5 MARCO PSD KANSL1 UBE3A NF1 SETDB1 SMARCB1 ABR PTEN MLC1 IGF1 PNPLA3 PARVB MBD5 CA1 SBF1 BRD1 TCF20 SCO2 ZEB2 ARSA RABL2A
MAPK8IP2 MTOR SHANK3 MECP2 CLK2 DLGAP1 SULT4A1 GRM5 FOXG1 ACR PSAP TCF4 DIAPH2 EHMT1 TNFRSF13C LAS1L SHANK1 NKAP PIM3 CACNA1C CLK4 PLXNB2 GPRIN1 UPF3B MNT
SLC9A6 RABL2B USP8 HOMER1 REN CHKB NFAM1 SHANK2 TYMP TPO MEF2C BCR DLG4 ADSL CNTNAP2 SRC HERC2 NOTCH1 NUP50 NF2 ATRX PIK3CD

Gene list: Phelan-McDermid syndrome
